Organism: Nakaseomyces glabratus CBS 138
Source: Gene Ontology annotations
Aspect: biological process
Evidence codes: IEA electronic annotation

Genes annotated directly (2):
- CAGL0G01782g: acts upstream of or within, IEA
- CAGL0C00759g: acts upstream of or within, IEA

GO term: regulation of ribosomal protein gene transcription by RNA polymerase II
Any process that modulates the frequency, rate or extent of the synthesis of RNA from ribosomal protein genes mediated by RNA polymerase II.
Identifier: GO:0060962
Synonyms: regulation of ribosomal protein gene transcription from RNA polymerase II promoter
Parent terms: is a regulation of transcription by RNA polymerase II
